Phenotype: photoreceptor R3 precursor cell
Species: Drosophila melanogaster
Database: FlyBase phenotype annotations (phenotypic class, or the anatomical structure affected)
Description: Immature neuron of the eye disc that will develop into a photoreceptor cell R3 of the adult eye. It forms during the first mitotic wave and is part of the ommatidial precursor cluster from the early stage.
Identifier: FBbt:00048005
Parent terms: is a eye photoreceptor precursor cell

Genes whose perturbation gives this phenotype (1):
- mbt (mushroom bodies tiny): mbt<P1> (somatic clone, wandering third instar larval stage) PMID:30885947; mbt<P1> (wandering third instar larval stage) PMID:30885947
